Cell type: Gona, Pituitary
Species: Mus musculus
Database: singleCellBase
Papers: Single-cell transcriptomic analysis of adult mouse pituitary reveals sexual dimorphism and physiologic demand-induced cellular plasticity
Tissue: Pituitary

Markers, PMID 32193873 (4):
Fshb, Gnrhr, Lhb, Pou1f1
